Organism: Homo sapiens
Source: miEAA, miRWalk GO mature

microRNAs (8):
- hsa-miR-335-5p
- hsa-miR-877-5p
- hsa-miR-21-5p
- hsa-miR-374b-5p
- hsa-miR-320a-3p
- hsa-miR-16-5p
- hsa-miR-484
- hsa-miR-30d-5p

microRNA set: GO0006655 phosphatidylglycerol biosynthetic process
